WAY-330241
Homo sapiens, Probes & Drugs

Targets (4):
- ALDH1A1 (aldehyde dehydrogenase 1 family member A1): biochemical pActivity 4.55
- HPGD (15-hydroxyprostaglandin dehydrogenase): biochemical pActivity 4.9
- AMPC: biochemical pActivity 4.15
- GAA (alpha glucosidase): biochemical pActivity 4.6
